Gene list: PMC8889623-NIHMS1774555-supplement-Table S4.xlsx-C42 MRA-C42 NCOR2 DOWN
Species: Homo sapiens
Database: Enrichr library Rummagene signatures
Study: PMC8889623
Set type: gene sets mined from supplementary tables of open-access papers
Resource: https://rummagene.com/

Labelled down (16):
ATF4, CEBPB, E2F6, EBF1, ETV5, FOXD2, HNF4A, HOXB9, MYB, MYF5, NFIB, NR2F1, TCF12, TP53, TRIP10, ZBTB7A
